# positive regulation of receptor signaling pathway via JAK-STAT (GO:0046427)

Organism: Mus musculus
Source: miEAA, GO Annotations indirect mature

microRNAs (86):
- mmu-miR-466l-3p
- mmu-miR-193b-3p
- mmu-miR-375-3p
- mmu-miR-17-5p
- mmu-miR-466c-3p
- mmu-miR-679-5p
- mmu-miR-466o-3p
- mmu-miR-3473d
- mmu-miR-467f
- mmu-miR-98-5p
- mmu-miR-674-5p
- mmu-miR-410-3p
- mmu-miR-541-5p
- mmu-miR-466n-3p
- mmu-miR-23b-3p
- mmu-miR-20a-5p
- mmu-miR-139-5p
- mmu-miR-466a-3p
- mmu-miR-467g
- mmu-miR-126a-5p
- mmu-miR-148b-3p
- mmu-miR-19a-3p
- mmu-miR-148a-3p
- mmu-miR-132-3p
- mmu-miR-106b-5p
- mmu-miR-351-5p
- mmu-miR-146a-3p
- mmu-miR-291a-3p
- mmu-miR-34c-5p
- mmu-miR-294-3p
- mmu-miR-136-5p
- mmu-miR-27a-3p
- mmu-miR-664-3p
- mmu-miR-298-5p
- mmu-miR-302a-3p
- mmu-miR-758-3p
- mmu-miR-344e-3p
- mmu-miR-3470a
- mmu-miR-297b-3p
- mmu-miR-466p-3p
- mmu-miR-142a-3p
- mmu-miR-20b-5p
- mmu-miR-221-3p
- mmu-miR-329-3p
- mmu-miR-7b-5p
- mmu-miR-93-5p
- mmu-let-7e-5p
- mmu-miR-146b-5p
- mmu-miR-1a-3p
- mmu-miR-34a-3p
- mmu-miR-466e-3p
- mmu-miR-125b-5p
- mmu-miR-302d-3p
- mmu-miR-26a-5p
- mmu-miR-410-5p
- mmu-miR-362-3p
- mmu-miR-590-3p
- mmu-let-7i-5p
- mmu-miR-223-3p
- mmu-miR-468-3p
- mmu-miR-466f-3p
- mmu-miR-146a-5p
- mmu-miR-152-3p
- mmu-miR-9-5p
- mmu-miR-466m-3p
- mmu-miR-1b-5p
- mmu-miR-296-3p
- mmu-miR-222-3p
- mmu-miR-295-3p
- mmu-miR-466i-3p
- mmu-miR-344d-3p
- mmu-miR-340-5p
- mmu-miR-669f-3p
- mmu-miR-466b-3p
- mmu-miR-669m-3p
- mmu-miR-34a-5p
- mmu-miR-149-5p
- mmu-miR-106a-5p
- mmu-miR-1894-5p
- mmu-miR-466d-3p
- mmu-miR-505-5p
- mmu-miR-181b-5p
- mmu-miR-302b-3p
- mmu-miR-380-3p
- mmu-miR-219a-5p
- mmu-miR-3060-3p
